microRNA set: positive regulation of collateral sprouting (GO:0048672)
Species: Homo sapiens
Database: miEAA, GO Annotations indirect mature

microRNAs (54):
- hsa-let-7a-3p
- hsa-let-7b-3p
- hsa-let-7f-1-3p
- hsa-miR-1-3p
- hsa-miR-1-5p
- hsa-miR-10a-5p
- hsa-miR-1225-5p
- hsa-miR-124-3p
- hsa-miR-132-3p
- hsa-miR-15a-5p
- hsa-miR-16-5p
- hsa-miR-182-5p
- hsa-miR-192-5p
- hsa-miR-204-5p
- hsa-miR-206
- hsa-miR-210-3p
- hsa-miR-214-3p
- hsa-miR-215-5p
- hsa-miR-218-5p
- hsa-miR-22-3p
- hsa-miR-25-3p
- hsa-miR-300
- hsa-miR-30a-5p
- hsa-miR-335-5p
- hsa-miR-361-3p
- hsa-miR-3662
- hsa-miR-3679-3p
- hsa-miR-381-3p
- hsa-miR-3973
- hsa-miR-4286
- hsa-miR-4301
- hsa-miR-4666a-3p
- hsa-miR-484
- hsa-miR-5088-5p
- hsa-miR-520g-3p
- hsa-miR-520h
- hsa-miR-548ac
- hsa-miR-548ae-3p
- hsa-miR-548ah-3p
- hsa-miR-548aj-3p
- hsa-miR-548am-3p
- hsa-miR-548aq-3p
- hsa-miR-548bb-3p
- hsa-miR-548d-3p
- hsa-miR-548h-3p
- hsa-miR-548j-3p
- hsa-miR-548x-3p
- hsa-miR-548z
- hsa-miR-5681a
- hsa-miR-613
- hsa-miR-7844-5p
- hsa-miR-7849-3p
- hsa-miR-96-5p
- hsa-miR-98-3p
